Gene set: mesodermal cell fate commitment (GO:0001710)
Species: Caenorhabditis elegans
Database: WormEnrichr library Coexpression Predicted GO Biological Process 2018
Set type: genes predicted for the term from their co-expression with genes already linked to it

Genes (159):
afd-1, ags-3, ain-1, alg-1, apb-1, apl-1, aqp-2, arf-1, arx-6, asd-2, atf-2, C17H11.6, C56E6.2, C56G2.4, casc-3, ced-11, ceh-13, ceh-16, ceh-20, ceh-22, ceh-27, ceh-30, ceh-32, ceh-34, ceh-37,
ceh-6, cfz-2, chd-3, cki-1, cnt-2, cog-1, col-121, cpd-2, cst-1, cwn-2, daf-19, dct-1, dep-1, dgn-1, dhcr-7, dlg-1, dpy-17, dpy-22, dpy-27, dsh-1, eat-16, ebax-1, efn-2, egl-30, egl-46,
elt-3, elt-6, epc-1, epg-7, epg-9, ergi-1, ergi-3, exc-4, exc-9, eya-1, F14B4.1, F47G4.4, fkb-1, flh-2, fox-1, frm-2, ftt-2, gei-4, gldi-4, gldi-7, goa-1, grdn-1, ham-2, hbl-1, his-71,
his-72, hlb-1, hmg-1.1, hmg-1.2, hmr-1, hrpa-2, iff-2, jmjd-3.1, kal-1, ksr-1, ldb-1, let-19, let-526, let-60, let-607, lgl-1, lin-10, lin-17, lin-39, lin-40, lin-66, lit-1, lrch-1, lsy-2, mab-20,
madd-2, marc-4, mec-6, mec-8, mig-10, mig-13, mig-15, mig-2, mls-2, mps-2, nab-1, nsy-1, nsy-4, obr-3, pbrm-1, pha-4, pix-1, plr-1, pmk-1, pmk-3, pptr-1, pros-1, ptrn-1, puf-9, R03E9.2,
rabr-1, rhgf-2, rho-1, rrc-1, sax-3, sdn-1, sex-1, sfrp-1, smp-1, sor-1, sox-2, sucl-1, sup-12, sup-37, syd-2, syg-2, sym-2, tbx-2, tlp-1, toca-1, tsp-21, ttx-1, twf-2, unc-112, unc-115,
unc-129, unc-130, unc-5, unc-6, unc-62, unc-97, vab-23, vab-3, zag-1
